Organism: Rattus norvegicus
Source: Alliance of Genome Resources disease annotations
Evidence codes: IAGP association of genotype and phenotype; IEA electronic annotation

Associated genes (2):
- Aspa (aspartoacylase): implicated, IAGP PMID:15857674 | implicated via orthology, IEA based on ASPA (Hsa); IEA based on ASPA (Hsa), Aspa (Mmu)
- Sod2 (superoxide dismutase 2): implicated via orthology, IEA based on Sod2 (Mmu)

Disease: Canavan disease
A leukodystrophy characterized by onset in early infancy, atonia of neck muscles, hypotonia, hyperextension of legs and flexion of arms, blindness, severe mental defect, megalocephaly, and death by 18 months on the average that has material basis in homozygous or compound heterozygous mutation in ASPA gene encoding aspartoacylase on chromosome 17p13.
Identifier: DOID:3613
Synonyms: ACY2 deficiency; Aminoacylase 2 Deficiency; ASPA Deficiency; Aspartoacylase Deficiency; Aspartoacylase Deficiency Disease; ASP Deficiency
Parent terms: is a autosomal recessive disease; is a leukodystrophy; is a Nervous System Heredodegenerative Disorders
